# thromboxane-A synthase activity

Organism: Rattus norvegicus
Source: Gene Ontology annotations
Aspect: molecular function
Evidence codes: IBA biological aspect of ancestor; IEA electronic annotation; ISO sequence orthology; ISS sequence or structural similarity

Catalysis of the reaction: prostaglandin H(2) = thromboxane A(2).

Genes annotated directly (2):
- Cyp2s1 (cytochrome P450, family 2, subfamily s, polypeptide 1): enables, IEA; ISO
- Tbxas1 (thromboxane A synthase 1): enables, IEA; ISS; IBA; ISO

Identifier: GO:0004796
Parent terms: is a intramolecular oxidoreductase activity
